Set: parthenolide
Species: Homo sapiens
Database: Harmonizome dataset CTD Gene-Chemical Interactions
Link: http://ctdbase.org/detail.go?type=chem&acc=C002669
Set type: chemical
Association: gene-chemical associations by manual literature curation
Measurement: association by literature curation

Genes (34):
ABCC3, BAK1, BAX, BCL2, BCL2L1, BID, C5, CASP8, CCND1, CD14, CHUK, CXCL2, CXCL8, FGF2, HPGDS, IKBKB, ITGAM, MAPK8, NCOR2, NFKB1, NFKBIA, NR1I2, PTGES, PTGS2, RELA,
RTKN, SLC22A2, STS, TBXAS1, TNF, TP53, TRAF1, TRAF2, VEGFA
